# NEURODEVELOPMENTAL DISORDER WITH IMPAIRED LANGUAGE, BEHAVIORAL ABNORMALITIES, AND DYSMORPHIC FACIES

Organism: Homo sapiens
Source: Rat Genome Database disease ontology annotations
Evidence codes: IAGP association of genotype and phenotype

This disease is characterized by global developmental delay, speech delay, variably impaired intellectual development, behavioral abnormalities, and dysmorphic facial features. Brain imaging is usually normal. Additional features include early feeding difficulties, failure to thrive, short stature, mild visual impairment, hypotonia, seizures (particularly febrile), and distal skeletal defects of the hands and feet

Genes annotated directly (1):
- UBAP2L (ubiquitin associated protein 2 like): IAGP from ClinVar; IAGP from OMIM; IAGP from ClinVar PMID:25741868

Identifier: DOID:9005697
Synonyms: NEDLBF
Parent terms: is a Facies; is a Neurodevelopmental Disorders
